# Normal Tension Glaucoma

Organism: Rattus norvegicus
Source: Rat Genome Database disease ontology annotations
Evidence codes: ISO sequence orthology

Genes annotated directly (2):
- Opa1 (OPA1, mitochondrial dynamin like GTPase): ISO from OMIM; ISO from ClinVar PMID:11017079; ISO PMID:11810296; 3 more
- Optn (optineurin): ISO from OMIM; ISO from ClinVar PMID:11834836

Identifier: DOID:9001062
Synonyms: Normal Tension Glaucomas; NPG; NTG
Parent terms: is a glaucoma
